Set: IGSF21+ Dendritic CL0000451
Species: Homo sapiens
Database: Enrichr library Azimuth Cell Types 2021
Set type: marker genes of a cell type
Resource: https://azimuth.hubmapconsortium.org/

Genes (10):
- FOLR2 (folate receptor beta)
- LGMN (legumain)
- C1QA (complement C1q A chain)
- STAB1 (stabilin 1)
- CTSB (cathepsin B)
- MAF (MAF bZIP transcription factor)
- CCL13 (C-C motif chemokine ligand 13)
- F13A1 (coagulation factor XIII A chain)
- MS4A6A (membrane spanning 4-domains A6A)
- FCGR2A (Fc gamma receptor IIa)
